Spermidine and Spermine Biosynthesis
Homo sapiens, PathWhiz, Enrichment Map gene sets

Identifier: PW000037

Genes (6):
- MAT2B (methionine adenosyltransferase 2 non-catalytic beta subunit)
- SRM (spermidine synthase)
- MAT2A (methionine adenosyltransferase 2A)
- ODC1 (ornithine decarboxylase 1)
- SMS (spermine synthase)
- AMD1 (adenosylmethionine decarboxylase 1)
